microtubule depolymerization (GO:0007019)
Drosophila melanogaster, FlyEnrichr library GO Biological Process GeneRIF Predicted zscore

Set type: genes predicted for the term from their co-expression with genes already linked to it

Genes (71):
tefu larp E(bx) trr Sym Ge-1 rno Pi3K68D Spc105R kug Chd1 Map205 SMC1 Sos osa Bruce Sec16 cmet RasGAP1 Dhc64C enok Rme-8 mask rictor Nipped-A
Kdm2 kis hyd pcm spen rod Nup153 pds5 poe mop Rok Uggt kto Nup98-96 cnk rig disp nej dom Polr2A mei-41 Nup358 DIP2 Ranbp21 pps
Mi-2 mus101 shn Slik Dcr-1 msps Uba1 east Girdin mTor woc scny PDZ-GEF RhoGEF2 Smurf Gcn2 Csk Blm tud Apc mld
